FANCM-MHF complex
Saccharomyces cerevisiae S288C, Gene Ontology annotations

A protein complex contains the proteins FANCM and MHF, or their orthologs, plays an essential role in DNA remodeling, protects replication forks, and is conserved in eukaryotes.

Identifier: GO:0071821
Parent terms: is a nuclear protein-containing complex
Aspect: cellular component
Evidence codes: IBA biological aspect of ancestor; IDA direct assay; IEA electronic annotation

Genes annotated directly (2):
- MHF2 (Mhf2p): part of, IDA PMID:22325783; IBA
- MHF1 (Mhf1p): part of, IDA PMID:22325783; IEA; IBA
